Organism: Rattus norvegicus
Source: Gene Ontology annotations
Aspect: cellular component
Evidence codes: IBA biological aspect of ancestor; IEA electronic annotation; ISO sequence orthology; ISS sequence or structural similarity

Genes annotated directly (2):
- Ddb1 (damage-specific DNA binding protein 1): part of, ISS; ISO
- Crbn (cereblon): part of, ISS; IBA; IEA; ISO

Genes annotated directly: part of, IEA; ISO (11):
Rbx1, Ercc8, Dtl, Dcaf15, Ddb2, Cul4a, Cul4b, Wdtc1, Cop1, Trpc4ap, Glmn

Genes annotated directly: part of, ISO (5):
Dda1 Dcaf1 Cdkn1b Det1 Arih1

GO term: Cul4A-RING E3 ubiquitin ligase complex
A ubiquitin ligase complex in which a cullin from the Cul4A subfamily and a RING domain protein form the catalytic core; substrate specificity is conferred by an adaptor protein.
Identifier: GO:0031464
Synonyms: CDL4 complex; CRL4 complex; cullin-RING ligase 4A; DCX complex
Parent terms: is a Cul4-RING E3 ubiquitin ligase complex
